Organism: Rattus norvegicus
Source: miEAA, miRWalk GO mature

microRNAs (3):
- rno-miR-1-3p
- rno-miR-29b-3p
- rno-miR-494-3p

microRNA set: GO0045906 negative regulation of vasoconstriction
